Epithelial Structure Maintenance (GO:0010669)
Homo sapiens, Enrichr library GO Biological Process 2026

Set type: genes annotated to a Gene Ontology biological process
Resource: http://www.geneontology.org/

Genes (28):
CRACD, CXADR, FRAS1, FREM1, FREM2, FREM3, HTR4, ILDR1, LACRT, LSR, MUC13, MUC2, MUC4, MUC6, NOD2, PBLD, PIWIL4, PKP3, PRRC1, RBP4, SCRIB, SERPINA3, STRAP, TFF1, TFF2,
TFF3, TLR9, VSIG1
